# mitochondrial complex I deficiency, nuclear type 37

Organism: Homo sapiens
Source: GenCC gene-disease validity submissions

Genes (1):
- NDUFA8 (NADH:ubiquinone oxidoreductase subunit A8): limited (unknown, Labcorp Genetics (formerly Invitae)) PMID:15576045 PMID:20818383; moderate (autosomal recessive, PanelApp Australia) PMID:32385911 PMID:33153867; strong (autosomal recessive, G2P) PMID:32385911

Identifier: MONDO:0030997
